Organism: Homo sapiens
Source: miEAA, GO Annotations indirect mature

microRNAs (8):
hsa-miR-203a-3p, hsa-miR-6778-3p, hsa-miR-1244, hsa-let-7f-5p, hsa-miR-6814-5p, hsa-miR-4703-3p, hsa-miR-150-5p, hsa-miR-5697

microRNA set: globus pallidus development (GO:0021759)
